fumarate hydratase activity
Xenopus tropicalis, Gene Ontology annotations

Catalysis of the reaction: (S)-malate = fumarate + H2O.

Identifier: GO:0004333
Parent terms: is a hydro-lyase activity
Aspect: molecular function
Evidence codes: IBA biological aspect of ancestor; IEA electronic annotation

Genes annotated directly (2):
- cfh (complement factor H): enables, IEA
- fh (fumarate hydratase): enables, IEA; IBA
